# autophagosome-lysosome fusion

Organism: Xenopus tropicalis
Source: Gene Ontology annotations
Aspect: biological process
Evidence codes: IBA biological aspect of ancestor; IEA electronic annotation

The process in which autophagosomes, double-membraned vesicles containing cytoplasmic material, fuse with a vacuole (yeast) or lysosome (e.g. mammals and insects). In the case of yeast, inner membrane-bounded structures (autophagic bodies) appear in the vacuole. Fusion provides an acidic environment and digestive function to the interior of the autophagosome.

Genes annotated directly (2):
- atp13a2 (ATPase cation transporting 13A2): acts upstream of or within, IEA | involved in, IBA
- rubcnl (RUN and cysteine rich domain containing beclin 1 interacting protein like): involved in, IBA

Identifier: GO:0061909
Synonyms: autophagosome-vacuole fusion
Parent terms: is a vesicle fusion; part of macroautophagy
